Transcription factor: Sox10 (SRY-box transcription factor 10)
Organism: Rattus norvegicus
Source: TFLink, small- and large-scale evidence (part 2 of 3)

Targets, continued:
Wdr46, Klhl15, Ccdc191, Dzip1, Tspan31, Smc5, Zswim7, Kif13b, Timm21, Pcdha13, Tspyl1, Pnma8b, Pcsk4, Ehmt2, Calm2, Mief1, Dnali1, Eftud2, Emc8, Fpgt, Mtfr2, Fam89b, Rrp36, Jmjd8, Mdc1,
Tmx2, Nup98, Ik, Kcnh1, Kif20a, Zfp879, Pdpn, Camsap1, Pou2f2, Pex7, Mrpl28, Dapk3, Ptpn3, Dph3, R3hdm2, Xylt2, Nfkbib, Srf, Nt5c2, Denr, Areg, Hebp2, Opcml, Phf14, Dap3,
Pik3r4, Nrbf2, Ecsit, Asb8, Dnai1, Thyn1, Kcnh8, Maf1, Dnaaf5, Rad51d, Srpx, Ddx41, Npvf, Pdcd6ip, Rubcn, Cyb5d2, Ssr2, Foxo6, Egflam, Rab5if, Camta1, Rbbp5, Rnaseh2c, Rai14, Gpatch4,
Kdm3b, Tor1b, Upf3b, Rsrp1, Rflnb, Isg20l2, Slc12a4, Dhx36, Ppa2, Yipf4, Slc6a3, Foxc1, Vti1b, Stk40, Naca, Ube2ql1, 4930488N24Rikl, Manea, Extl2, Tmtc4, Itga1, Fam167a, Pank3, Agfg1, Ostm1,
Rab29, Supt4h1, Ankrd13c, C14h5orf52, Shld2, Rps28-ps3, Dgkz, Plekha8, Wsb2, Psmd5, Lrrc17, Mus81, Heatr4, Ubac2, Rnf216, Tm6sf1, Nsg2, Exoc4, Wwp2, Xrcc5, Iglon5, Erlin2, Taf6l, Wfs1, Zfp202,
Scaf11, Mme, Arrdc3, Ednra, Sgk1, Snx11, Daxx, Hcn4, Tspyl4, Spaca7, Ccdc62, Rad9a, Gpr152, Rars2, Snrpa, Glyctk, Sptan1, Zmynd19, Smc1b, Ube2a, Oaz1, Tbc1d19, Yipf2, Catip, Cbx8,
Hnrnpdl, Dennd1c, Ctsh, Mrps35, Zfp644, Ext2, Inava, Tctn2, Syde2, Tbca, Lrrc72, Npm1, Hbq1b, Dazap1, Nt5c3b, Rcl1, Nucleolin, Vps26a, Nup107, Stx6, C12h12orf76, Dph2, Gtf2ird1, Col3a1, Cand1,
Pnpla7, Rdh14, Fsd1, Slc39a6, Fbxl4, Mnt, Trip11, Zc3h10, Nap1l5, Tgfb2, Mtnr1a, Emc4, Tspan3, Setd6, Akt1s1, Kat2a, Cited2, Napa, Trim9, Scn1a, Gtf3c3, Thtpa, Prag1, Ankrd13b, Pate14l1,
Msantd2, Hsp90ab1, Map2, Ercc1, Atosb, Zfp687, Scly, Impdh2, Txnip, Spsb4, Cyb5a, Rbm17, Nr4a1, Mypop, Tmsb15b2, Dnmt1, Arhgap36, Sdhd, Exph5, Zfp775, Rps6ka2, Paf1, Pnisr, Comt, Unc13b,
Rcc1, Msl3, Paqr3, Nup155, Vma12, Rad18, Atrn, Cmip, Dync1h1, Dld, Prex1, Dhcr24, Trim67, Vamp2, Atr, Tmem147, Senp3, Mpnd, Copa, Map9, Skic8, Tbce, Clptm1l, Oxsm, Chmp1a,
Cdk2, Vipas39, Ufm1, Suds3, Ccpg1, Rpf1, Pop4, Uba5, Fbxo36, Eed, Hint3, Tpgs2, Dok6, Nup93, Chp2, Txndc11, Hephl1, Txndc17, Cop1, Pnp, Tmem230, Tead1, Cnpy3, Rpl28l1, Fbll1,
Ndufa6, Teddm1a, Hes6, Tmem38b, Ephb3, Stam, Osbp2, Ola1, Nek1, Scpep1, Rbm14, Mrpl34, Slc39a14, Acadsb, Rpl23, Kcne3, Fam161b, Golga7, Acnat2, Zswim8, Zfp496, Gps2, Fam221b, Abcb4, Tpst2,
Ctnnd1, Tmem260, Ube3c, Dck, Wasf1, Evi5l, Spry4, Noc2l, Cobl, Ogfrl1, Armcx2, Ube2q1, Cald1, Obi1, Eif2s2, H2bc21, Bdp1, Sez6l, Tmem63b, Aloxe3, Ddx28, Cstdc2, Dynll2, Sod2, Ddx23,
Lsm14a, Gtf3c4, Tp53bp2, Lage3, Baalc, Pak5, Prmt3, Kdm5c, Mbnl2, Efl1, Lrrc43, Wdr35, Prkdc, Gmpr2, Llgl1, Pitpnm1, Bin3, Nme5, Gusb, Mlx, Trmt10a, Tmem175, Abhd8, Zeb2, Nfatc3,
Trim36, Slc35a4, Fundc2, Lmna, Rasgrp3, Rpl13, Snx30, Lman2, Slc51a, Pigu, Cdk7, Nxt1, Cep19, Rbm19, Cyp1b1, Zfp641, Stambp, Crtc2, Sgsm2, Zbtb20, Slc2a12, Dst, Epha4, Atp7b, Nme2,
Rogdi, Cdc25a, Aida, Mgp, Wbp1l, Foxn3, Gpx1, Tsfm, Sf3a3, Dpys, Hsbp1, Porcn, Sufu, Nop53, Sept14, Map2k4, Rps19bp1, Nanos1, Slc25a18, Parvb, Ncam1, Mphosph10, Mafk, Rhoxf11, Iqcc,
Snf8, Prmt9, Rab5b, Nup62, Tcp1, Ccdc50, Ndufc1, Mettl15, Pja1, Rab15, Snx10, Pus10, Nfkbil1, Hbs1l, Msl2, Xylb, Rnf111, Stk11, Smad3, Bloc1s1, Nhsl1, Rxfp3, Bax, Max, C3h11orf91,
Ppp6r1, Ubtd1, Shc1, Arhgap4, Catsper2, Kat8, Hmg20a, Xpo7, Tomm20, Dcbld2, Faap20, Itgb1bp1, Cpne4, Lhfpl6, Pdss2, Poglut3, C1qbp, Cfap99, Kif1a, Gtf3c1, Psmd10, Cyb561d2, Tamm41, Rpl6, U2af1l4,
Atp6v1f, Psme3ip1, Adam19, Isca1, Trmt13, Kcna1, Chchd6, Vamp3, Pxk, Otud4, Gapvd1, Rtn3, Phyh, Prrg2, Hmcn1, Pramef8, Hdac1, Pgap3, Vkorc1, Pabpc1, Ppm1h, Slc19a2, Tk2, Gpn1, Tbck,
Skp1, Tmem69, Slc35f5, Zfp68, Coq9, Ppp2r3c, Rgs9bp, Draxin, Pigs, Sema6b, Klhdc3, Commd1, Or4k42b, Rps4x, Jhy, Pggt1b, E2f1, Hipk2, Pip4k2c, Spring1, Trib3, Pfkfb2, Katnbl1, Ttpal, Nedd4l,
Ccdc186, Tmem25, Mob3b, Chchd1, Lyset, Prmt2, Hnrnpr, Stk26, Amdhd2, Pcdhac1, Klhl17, Vapb, Calr, Rbl2, Wdr47, Pcdha7, Pbx4, Ctsj, Erap1, Kctd1, Pigo, Nmnat3, Fam193a, Kpna6, Lrrc8b,
Ddit3, Kdm6a, Uap1, Alas1, Sorcs2, Rpl17, Ss18l2, Gclm, Flvcr2, Snrpd1, Nedd9, Stat2, C7h22orf23, Tjap1, Slc44a1, Stox2, Ppp6c, Psma1, Nup42, Zfp772, Lrrc3, Psmd1, Zfp689, Brd10, Cabin1,
Sez6, Eif5a, Rfc5, Polk, Rpl10a, Ube2v2, Slc37a2, Zfp691, Prmt1, Actn4, Prl6a1, Ppp2r2b, Ywhag, Lsm6, Nsmce2, Chmp3, Ipo4, Ppm1b, Sult2b1, Arf4, Eif3d, Sik2, Rnf2, Mrpl57, Elp1,
Wdpcp, Oprm1, Slc5a6, Tmed5, Suv39h1, Srebf2, Phaf1, Ndufab1, C1galt1c1, Tyw2, Slc49a4, Sugp2, Adgra2, Hk1, U2surp, Nt5dc2, Sco1, Ermp1, Stk3, Cct5, Elp3, Gpt2, Mtnap1, Katnal2, Sh3glb1,
Trim17, Nucks1, Coasy, Akr1e2, Agpat4, Ykt6, Tecr, Ets1, Tfip11, Arpp19, Mettl2a, Lrrc59, Ugdh, Ppcs, Tpcn2, Klf6, Cdk5, Cfap20, Ccdc107, Bcl2l1, Rdh5, Ppil3, Aaas, Tnfrsf12a, Adamts17,
Tardbp, Asic1, Iqsec1, Erh, Hsf2, Sh3d19, Gga3, Nit1, Pcgf3, Knstrn, Samd1, Usp28, Cln3, Eya3, Necap2, Zc2hc1a, Acad11, Sf3b6, Abcd3, Clip2, Ndrg4, Spo11, Ift88, Pik3c2b, Atg16l2,
Pex10, Maoa, Tmem255a, Sap30, Slc22a30, Hdac2, Tor4a, Ilf3, Zc3h8, C10h17orf58, Gon7, Exosc4, Ddx1, Defb20, Sox13, Clasp1, Atp5po, Srsf7, Dexi, Aqr, Ttc19, Agmo, Cstb, Tifa, Fbxl21,
Lyplal1, Fech, Krcc1, Atxn2, Spag17, Trap1, Pdss1, Cflar, Cpsf4, Zfp865, Prpf18, Hcfc1r1, Mgat4a, Rab26, Maco1, Akr7a2, Cib2, Slc25a25, Tollip, Eif2b5, Rnf44, Zfp64, Tank, Nrxn3, Rdh10,
Noc4l, Snrpb2, Mtrfr, Lclat1, Bloc1s6, Ppcdc, Ccs, Phospho2, Gna13, Ostf1, Vps37d, Ipo9, Rars1, Nr4a3, Ext1, Neurod1, Agpat1, Nanp, Zscan20, Sub1, Ddx20, Etf1, Phf13, Smdt1, Polr2d,
Hdac11, Rpl24, Lonp1, Kctd15, Med12, Araf, Aifm1, Pdlim5, Sema3d, Taf2, Grb14, Creg2, Zfp251, Nupr2, Lama4, Entr1, Adra1b, Sepsecs, Cenpi, Cuta, Ppp6r3, Peg12, Rfng, Lrp10, Golt1b,
Esrra, Mier1, Arhgap26, Mtmr7, Hs2st1, Col5a3, Ccdc81, Chchd4, Fgfr1op2, Hspa13, Amd1, Zfp652, Sgpp1, Cers2, Trim33, Taok2, Nkd1, Dguok, Bnip3l, Slf2, Ptch1, Dner, Pid1, Cobll1, Lgals3,
Taf7, Tomm40, Dimt1, Psmd7, Ngrn, Ensa, Mtm1, Mims1, Rpl36, Golph3l, Ramac, Cdk11b, Dnaaf9, Ptpn12, Rnf11, Rpe65, Ogdh, Nkiras2, Cfap52, Junb, Acyp1, Muc13, Aig1, Scg3, Dram1,
Pard3b, Scnm1, Scrib, Lsm10, Ppia, Scn1b, Tlr2, Cdc40, Setd1a, Fhl4, Slc25a35, Dhps, Tprg1, Acad10, Utrn, Rpl27a, Srm, Pinlyp, Mzt1, Rabif, Txnl1, Trpc1, Itm2c, Sdccag8, Akna,
Rbbp8, Supt16h, Ctsw, Gfod2, Pam, Smim11, Epc2, Mllt11, Dennd1b, Abt1, Ptpn14, Polr1h, Ube2s, Hmox2, Abhd14a, C11h3orf70, Zfpl1, Cx3cl1, Ppan, Miga2, Mtch2, Mpv17l2, Stx2, Tekt1, Bmper,
Pla2g4b, Cabp1, Ddx42, Rps29, Pola1, Mamstr, Ralgps1, Myo19, Rpp25l, Kdm1a, Hoxd12, Cyth1, Peak1, Cadm2, Spopl, Slc17a3, Aacs, Stk32a, Ints8, Dpcd, Hey1, Aoc3, Ubl3, Nedd8, Dgcr2,
Eln, Myd88, Dcaf7, Slc38a9, Vwa5b1, Uqcr11, Puf60, Tmem64, Tomm22, Lrrc49, Sf3b1, Rgr, Rnf144a, Fhip2a, Dnajb5, Csrnp1, F5, Ltn1, Lmnb2, Ptprm, Cdr2, Ifih1, Tmem200c, Gpatch3, Bace1,
Hsd17b12, Ndufaf8, Ing4, Uqcr10, Pigb, Pkp1, Mprip, Lrrc29, Sar1b, Fbxl19, Ric3, Espn, Spc24, Stau1, Elmod3, Ctps1, Zfp239, Bcas1, Mcph1, Ulk3, Arhgef26, Uqcrc2, Rnasek, Chrna7, Aldh16a1,
Acot8, Sap30l, Or2a52, Deptor, Exosc1, Oaz2, Lratd2, Nt5c3a, Msh3, Cntrob, Zdhhc4, Npr1, Tmem87b, Unc45a, Notch1, Arhgap39, Spidr, Ep400, Apoe, Zbtb39, Tstd3, Abl1, Prkacb, Oxr1, Bcs1l,
Rad9b, Cmah, Crmp1, Gpr85, Hoxc5, Arl4a, Osgep, Cenpb, Kmt5b, Med18, Atcay, Kctd9, Tob2, Abcc10, Cdk9, Ppfia1, Tspoap1, Ptpn4, Nelfe, Flot2, Tiprl, Npepl1, Cct7, Ifrd2, Hdgfl2,
Slc4a1, Stmn1, Galnt18, Efcab14, Gabbr1, Polr3c, Gpr132, Prr14l, Ppp2r5c, Cirsr, Hgh1, Taf1b, Ercc4, Rcor3, Atosa, Slc17a5, Tpgs1, Wdr1, Zbtb45, Chrna4, Rasal2, Ap1m1, Kiaa1191, Mast4, Ndufb6,
Rpsa, Nomo1, Mcm4, Ccdc15, Eny2, Cnn3, Anp32a, Cluh, Tmem254, Cnnm1, Stx8, Tmem50a, Malsu1, Cep295nl, Pno1, Jrk, Parpbp, Jak2, Actmap, Fubp3, Fam229b, Ccsap, Ydjc, Samd12, Gcc1,
Poc5, Rhob, Lifr, Prorp, Gtpbp4, Supv3l1, Pacsin2, Smim5, Cimip1, Fuca1, Hyal3, Nucb1, Wif1, Myl12a, Prep, Mis18a, Rps24, Cdk5rap2, Ppid, Dcakd, Stk16, Laptm4b, Prelid2, Amotl2, Cemip,
Zfp105, Smc2, Morf4l1, Ddi2, Hnrnpc, Eri3, Sdf4, Kcnj4, Tcf12, Cox7b, Actn3, Adk, Bnip3, Cnot11, Gask1a, Zc3hav1l, Stk17b, Mynn, Ndufs8, Ing3, Cars2, Efemp2, Sirt4, Gstm6, Usp24,
Clp1, Sarnp, Spef1, Ccdc126, Ing2, Acot3, Fntb, Mindy3, Fam72a, Appl2, Gpi, Ift122, Hmgcr, C2h4orf46, Tab1, Tceal8, Ccdc43, Ceacam1, Tp53i11, Gfap, Trabd, Smpd4, Prkcb, Dpp7, Tnfsf13,
Npb, Chmp2a, Srrm1, Antkmt, T2, Mafa, Polr2m, Dennd5a, Mrps24, Srsf11, Vegfb, Hars2, Prrc1, Anks3, Tmem198b, Cdc6, Clk2, Ago4, Anxa2, Rffl, Gimap8, Ubxn6, Atp2b1, Gpr137, Slc39a9,
Fgfr1, Ptpa, Stab1, Pvr, Inppl1, Hydin, Gemin2, Tvp23b, Mims2, Tlnrd1, Tsc22d1, Klc4, Eif2b4, Simc1, Prl7b1, Casp7, Dctn5, Cst3, Jtb, Brox, Bola3, Tcerg1, Rrp8, Mpzl1, Serp1,
Gpr137c, Mdm2, Dbn1, Birc6, Casp8ap2, Mtnd6, Sycp1, Prelid3a, Dhdh, Pdzd8, Podxl, Sox6, Edrf1, Limd1, Nbeal2, Fermt2, Golgb1, Pcgf6, Pfn1, Fbxo3, Raver1, Pex3, Acvr2a, Adcy9, Ift27,
Polr2a, Tmem14c, Large1, Gipc1, Pramef12, L3hypdh, Septin4, Ank3, Ankrd13a, Pelp1, Fto, Nsmce1, Lig3, Crbn, Nat9, Rsph14, Npl, Ldlrad1, Hsd17b4, C10h17orf100, Rhbdd1, Uqcc3, Lin52, Vash2, Sirpa,
Cnot6, Pex19, Kdm5b, Nudt6, Zdhhc14, Lpcat3, Rnf185, Smarcd1, Senp7, Taf11, Trip6, Ppp1r3d, Med31, Ttc7a, Dync2li1, Zfp24, Tmem115, Gxylt1, Zmym4, Impa1, Smarca2, Zfp395, Arl8b, Bid, Kash5,
Larp7, Ddx56, Rlf, Uggt1, Ly6g6f, Apoo, Zmat2, Pdp2, Scd3, Garnl3, Sbds, Gatad2a, Crebl2, Pigc, Kctd19, Xrn1, Siglecl1, Gpank1, Psmg3, Polr3h, Gpr17, Rtf1, Csnk2b, Ube2h, Rhobtb3,
Adh5, Abhd17c, Eid1, H2ac20, Cetn2, Ilf2, Rnf7, Slc35b2, Gtf2a2, Tap1, Fam8a1, Trappc10, Cops8, Dram2, Ttc32, Dnttip1, Hibadh, Eif4h, Mindy1, Srgap1, Nfe2l2, Pgbd5, Rbm15, Ncor1, Cfap95,
Cyb5d1, Lhx3, Cyth2, Lzts2, Ap5m1, Tonsl, Ric1, Mkx, Plekhf2, Chtf18, Nipsnap3b, Arhgap21, Slc16a1, Hilpda, Etv6, Ubqln3, Akr1c19, Dpm1, Grin1, Phrf1, Zfp764, Mtx1, Orc4, B3galt4, Atp6v0c,
Cdc73, Eif4g2, Hspa8, Taf8, Cldn19, Ssna1, Rad51, Rgcc, Klhl10, RGD1562683, Ecpas, Vma22, Hs1bp3, Polr1d, Mtmr10, Zfp677, Sgtb, Nt5m, Golga2, Arrb1, Celsr2, Nup160, Fbl, Rbms2, Vac14,
Cdca3, Trmt1, Bckdhb, Lyrm9, Alg10, Zfp512, Fbxw5, Mknk2, Arpin, Zc3h7b, Agbl5, Cnot9, Ftl1, Tmem205, Slc61a1, Txndc9, Rnf32, Apmap, Itpk1, Alg8, Tmbim6, Arrdc2, Zfyve1, Ankib1, Npat,
Opn3, Scaf4, Stap2, Ung, Rab3a, Chchd5, Ap3s1, Dmxl1, Mrps2, Rfk, Slc66a2, Ccdc32, Mef2a, Gtf3c5, Klf4, Zdhhc20, Mrtfa, Myl9, Bloc1s5, Mccc1, Orc3, Rock1, Ppp1r16a, Tex264, Cap1,
Atad2b, Rbks, Mrpl47, Cpox, Pop1, Fam216a, Pcm1, Nsmaf, Vti1a, Katnb1, Krit1, Fam13b, Mapk8ip3, Sirt2, Ube2g2, Tusc3, Mcf2l, Taf3, Usp2, Zfp112, Cox17, Dnajc8, Yeats4, Ephb1, Tmem38a,
Cebpa, Eefsec, Cnep1r1, 2510039O18Rikl, Micos10, Dnajc4, Lman2l, Abca8a, Sema4c, Ranbp6, Brme1, Minpp1, Papolg, Copg2, Rwdd2a, Mrps9, Dpm2, Nadk2, Pclo, Msh6, Prtg, Mtx2, Vps45, Lsm2, Adam11,
Rcan2, Inpp5e, Pgam1, Herpud1, Trak1, Dnajc12, Foxc2, Fitm2, Habp4, Aldh1a3, Zzef1, Wdr20, Gapdh, Ypel3, Ndufs5, Sec16b, Ampd2, Tesmin, Rfc4, Pde7a, Ncapd3, Tbc1d32, Spata33, Ptpn1, Washc4,
Lpar4, Upf1, Tmem138, Qrich1, Ccdc88c, Tm4sf19, Naa25, Fis1, Calhm5, Dnai4, Med17, Zfat, Cep76, Numa1, Zfp444, Pdik1l, Kdelr1, Eaf2, LOC498155, Ptar1, Faap24, Lrrc32, Adgre5, Habp2, Olr1,
Rpl22l1, Prrc2a, Sod1, Acsbg3, Tnfaip8l1, Pros1, Coa6, Prpf4, Nsrp1, Sulf2, Parp11, Ahcyl1, Pierce2, Lactb2, Peli1, Rprd2, Smarce1, Dnajb6, Psmc6, Ppp2r3b, Kctd7, Atxn7l3b, Purg, Cstf2t, Slain2,
Cdc25c, Ccdc82, C16h10orf53, Lrrc4, Cpsf2, Cntfr, Sdr42e1, Neu3, Mgme1, Fgf22, Septin10, Dcaf6, Chd8, Ubap1, C20h10orf105, Kdsr, Prdm2, Ncln, Lipt1, Prkab1, Gsk3b, Map1lc3a, Tma16, Dhdds, Snapc1,
Hus1, Abraxas1, Khk, Aadacl4fm3, Kirrel1, Ccdc91, Mrps6, Ermn, Ap2m1, Slc25a26, Actb, Cenpf, Tom1l2, Tedc2, Ccdc149, Acer3, Cav1, Dnajc16, Ckap2l, Slc25a11, Txlna, Ccnc, Hepacam, Zfp579, Dhrsx,
Zbtb8os, Igsf9, Phf21b, Tbc1d31, Dnajb12, Ttc1, Atp6v1b2, Ddb2, Ppp3ca, Sptlc2, Cdc123, Nsdhl, Or10j3, Atraid, Ttyh1, Luc7l3, Sppl2b, Ifngr2, Rbis, Cdc42ep3, Nlrp9, Atg4d, Man1c1, Ppp1cc, Amacr,
Dusp22, Tubg1, Nln, Rtkn2, Lancl2, Zkscan7, Creld2, Bora, Hikeshi, Tas2r125, Sh3bp4, Ehhadh, Cggbp1, Tsc22d2, Kifbp, Mthfd1l, Erlin1, Pde1c, Cfl2, Zbtb35, Arel1, Tmed8, Zfp746, Fam174c, Rab30,
Ptges3l, Arfgap1, Sema4a, Rpl3, Plekho2, Haus6, Vps26c, Clk1, Coq4, Naa30, Antxr1, Snupn, Rasgef1c, Tbc1d14, Ptpn18, Lpcat4, Cox19, Cops5, Cops2, Vta1, Fbxo46, Slc46a3, Nefh, Zbtb4, Zfp286a,
Wrap73, Cyp11a1, Hsf1, Usp16, Arfgef2, Fip1l1, Gin1, Eef1akmt3, Rab4b, Slc28a2, Pex5l, Zdhhc16, Ptpn22, Nectin2, Senp8, Gps1, Vps50, Nlrp1a, Arf2, Letm2, Pfkfb4, Ghitm, Mau2, Jmjd4, Elk4,
Ints9, Mrpl44, Ctsa, Copb1, Cct6a, Stat4, Lrrc61, Fdps, Iqgap1, Zc3h12c, Ppp1r11, Pin1, Mrps34, Tspan11, Micall2, Mdm4, Ccnb1, Cilk1, Sh3glb2, Cdadc1, Zfp335, Col1a1, Ptbp3, Nisch, Polg,
Fam120a, Ccdc6, Hspbap1, Dlgap5, Tmem59, Ap3b1, Macir, Farsb, Vdac2, Rdh16, Rps18, Tex19.2, Cspg4b, Hapstr1, Slc4a2, Nsf, Tppp, Pdhx, Atp5f1b, Cux1, Ypel4, Pkd1, Sde2, Rasl11a, Kctd2,
Csnk1d, C2cd3, Arsl, Septin7, Col14a1, Fkbp3, Cfap300, Cep44, Usp20, F8a1, Ndufaf4, Rwdd3, Yju2b, Rnf5, Map3k5, Smoc1, Wrap53, Stx4, Drc3, Trmt1l, Nudcd1, Ints6, Phlda3, Suv39h2, Mrps18a,
H1f8, Srrd, Ttc9, Pias3, Ago3, Rusc2, Igf2bp2, Pphln1, Cdipt, Selenok, Psma3, Dhrs11, Ttc9c, Pdcd7, Rpp40, Armc7, Ankrd26, Mcm7, Castor2, Naa60, Mbd4, Rapgef2, Dusp18, C1h11orf98, Cdc5l,
Pxn, Drosha, Smok2a, Vcpip1, Taco1, Tpk1, Ercc8, Atp5pd, Mtmr9, Olig1, Scai, Ahcyl2, Cenpo, Camkk1, Mllt6, Pip4p2, Sys1, Snw1, Fam124a, Smim19, Ppp1r37, Slc22a17, Stard9, Acaa2, Entrep1,
Unc5a, Anks1a, Pik3r3, Pdzd9, Fubp1, Fastkd2, Coq8b, Gtf3a, Gart, Psip1, Adora1, Traf1, Tph2, Polr1e, Supt20h, Abr, Ube2n, Adam15, Atp6v1g2, Mrps27, Wls, Pfdn4, Tut1, Cck, Tmem150a,
Sclt1, Ubqln4, Msantd3, Polr1g, Arl6ip1, Cntf, Utp3, Pum2, Asf1b, Zng1a, Ptcd2, Igfbp2, Arpc4, Rwdd2b, Rassf10, Nsmce4a, Mtpap, Fkbp9, Map4, Opa1, Mrpl2, Smchd1, Klhl40, Gprc6a, H1f4,
Abhd13, Nrip2, Plekhm2, Commd2, Jdp2, Cct2, Sppl3, Pgc, Inpp4a, Ifna12l, Rb1cc1, Stx1b, Mcm3ap, Vegfc, Cep135, Abcc5, Osgepl1, Pik3cb, Ubr4, Pms1, Pld2, Tmed4, Cpeb2, Slc9a8, Nudt2,
Wnk1, Prpf38b, Prkag1, Pcdha11, Pigv, Pacrgl, Man2c1, Nubp2, Atg12, Pcsk5, Tspan5, Prkcq, Asah1, Taf1d, Cyp51, Grb10, Sae1, Mipol1, Eif4ebp3, Ttc5, Slx4ip, Pole3, Mindy2, Olfml2b, Ccni,
Trappc13, Ldha, Psmg4, Traf6, Pts, Atp10b, Hjurp, Ufl1, Polr3k, Echdc1, Sfpq, Patz1, Tnrc6b, Cd63, Gab2, Tmem44, Erlec1, Lysmd2, Syt7, Pwwp2a, Zdhhc6, Tmem256, Clcc1, Dnajc30, Mbip,
Rbsn, Rtf2, Or10al5b, Trim26, Pank2, Ndufa9, Uqcc6, Mthfs, Fnbp4, Tlr5, Mageh1, Adamts1, C1h19orf81, Top3a, Inpp5k, Abcb8, Krt83, Adarb1, Acot13, C2h1orf52, Cep63, Ptp4a1, Zcchc17, Ehd3, Adck1,
Chst11, Ccdc47, Ankfy1, Zfp455, Mmachc, Ahctf1, Hadh, Gpr162, Cuedc2, Ckap4, Cryz, Dvl2, Nfkbiz, Psma2, Klhl28, Rnf122, Cdkn1c, Zkscan5, Polr3d, Slc30a6, Slc39a13, Smarcc1, Ccdc127, Irak4, Tex52,
Adgrg6, Ttc39b, Arl15, Wdr86, Slc71a2, Shbg, Lhx2, Reep6, Ndufs7, Itgb1, Arfgef3, Erc1, Syngr1, Asphd2, Shkbp1, Kdm5d, Sprtn, Scrg1, Mcfd2, Rab35, Polr2b, Chac2, Pom121, Slc6a17, Morc3,
Ablim2, Tmem65, Uvssa, Fank1, Scara3, Sorbs2, Smap2, Dclk1, Ighmbp2, Poldip2, Tsku, Stradb, Prc1, Rrp1b, Stx12, Cfap96, Nfya, Entpd4, Pnkp, Cblc, Capzb, Sack1d, Nudt16l1, Dus4l, Ficd,
Rgs2, Atg4b, Ptges3, Aqp7, Aldoc, Rab6a, Trmt2a, Ubl7, Naa80, Rad23a, Cog8, Gstm7, C3h15orf62, Mpg, Psenen, Tubb2a, 2610008E11Rikl, Adamts2, Usp4, Pbrm1, Mak16, Gap43, Adtrp, Rab3gap2, Clybl,
Rpl41, Fundc1, Bcap29, Rab11fip2, Nfkbia, Cib1, Stk39, Ppp1r8, Mlec, Slc25a23, Sil1, Nip7, Irak2, Zfp518a, Yes1, Smad1, Tigd5, Wdr91, Zer1, Kifc2, Nudt9, Gpcpd1, Tmpo, Kpna3, Nfkbie,
Saysd1, Mtss2, Amz2, Khdc4, Polr1c, Eif2s3, Stmp1, Pafah2, Eri2, Efs, Hnrnpl, Marchf7, Arhgdia, Edaradd, Pla2g15, Tubg2, Cimip7, Clint1, Bcl11a, Mmp19, Szrd1, Ciao3, Ifitm5, Svop, Plk3,
Sem1, Trim32, Klhl5, Brf2, Clstn3, Banf1, Litaf, Timm17a, Xrcc4, Plpp3, Bcl10, Pusl1, Rps27, Apold1, Lrp11, Hmg20b, Bmp4, Wdr3, Cyc1, Ephb2, Sidt2, Nsun6, Fbf1, Galnt11, Ube2z,
Gabrg1, Uvrag, Churc1, Ptpro, Casp9, Lekr1, Sirt7, Mbd1, Arl6ip4, Abhd18, Ccdc184, Ccdc22, Tlcd3a, Dctpp1, Marchf5, Msto1, Tbc1d16, Ube2e3, Brat1, Uprt, Gpr3, Asic5, Zfp318, Phldb1, Smyd4,
Zfp954, Susd6, Etnk2, Lrrtm4, Lims2, Hspa9, Kin, Rbm8a, Atp6v1e1, Map7d1, Dctn6, Jund, Gatb, Zxdc, Lysmd1, Smu1, Mdn1, Tcp10b, Shank2, Mest, Tnrc6a, Znrd2, Pgm3, Bcl6, Slc25a40,
Dbil5, Mrpl38, Rabac1, Mrs2, Thap12, Mreg, Yy1, Tnip2, Bfsp2, Fhod3, Coprs, Ppp2r2d, B3galnt2, Atp6v0e1, Atp13a3, Dmxl2, Add1, Entpd7, Bag1, Oat, Smc3, Acad9, Ctr9, Acy1, Vstm2l,
Gss, Lrrc40, Rgs13, Snca, Pole, Mcu, Ndufaf6, H3c15, Ube4a, Napb, Nop58, Ndufb8, Nudt3, Pdap1, Eeig2, Gucd1, Xkr5, Tmem160, Cblb, Eps15, Dmap1, Dip2b, Ubac1, Cep290, Dpy19l4,
Drc4, Vps52, Krr1, Golph3, Stk36, Commd3, Tyw1, Shfl, Mtres1, Sh2b1, Rtn4rl1, Trpc4ap, Cyp20a1, Snrnp35, Usp14, Akr1b10, Fam149b1, Actr5, Mtarc2, Mtmr1, Ipmk, Stx7, Syf2, Marcksl1, Slc9a9,
Vapa, Morn4, Ints14, Zftraf1, Ddx3x, Tcof1, Mkrn3, Ipo7, Dstn, Cacng7, Actr2, Fem1b, Pgp, Cacna1s, Ccnt2, Hspe1, Tmem237, Tmtc2, Dnajb9, Mycbp, Lemd3, Slc4a8, Gen1, Spred2, Hnrnpu,
Gpr108, Bcl2l11, Exoc8, Trmt5, Acp1, Chkb, Nop2, Rpl26, Tm9sf3, Plcb3, Sox2, Ccnyl1, Tbpl1, Tmem70, Psmd8, Eepd1, Fbxo10, Zcrb1, Tmem80, Gpalpp1, Sppl2a, Cox20, Zfp451, Wnk2, Zic2,
Brca2, Tubb4b, Eif3i, Wdr81, Bbs5, Cdk13, Schip1, Herc2, Usp13, Samhd1, Rpl38, Tert, Paics, Gclc, Pa2g4, Zfp189, Stk38, Chfr, Ssb, Syn1, Snx18, H2az1, Eci2, Trim46, Nudt21,
Ppp4c, Adam12, Commd4, Rnf6, Klhl21, B630019K06Rikl, Fbxl13, Ak6, Bnip1, Lrp5, Nr1h2, Tiparp, Gpaa1, Acap2, Alkbh8, Lias, Ppp2r5e, Aff4, Fdxr, Kif15, Pnpt1, Tkfc, Tomm7, Lgi4, Epm2a,
Atxn10, Mtr, Dynlt2, Uqcc2, Psma6, Fen1, Ndufa7, Mettl22, Eme2, Lrp8, Nlgn1, Ptgr2, Polm, Lmnb1, Bud31, Dbndd2, Fbxo5, Maff, Hdlbp, Ldhb, Ank2, Klhl20, Slc25a42, H3f3b, Rnaset2,
Snx7, Rhbdd3, Dnajb4, Trib2, Kctd18, Rexo2, Rps15a, Vps53, Tmem167b, Ccdc112, Ap4m1, Nrxn1, Cdc20, Lgi2, Zfp507, Zfp764l1, Zfp39, Nr1i3, Mxd3, Pole4, Nus1, Rep15, Csk, Dpm3, Smim7,
Hk2, Srfbp1, Rassf1, Dym, Mturn, Lrif1, Maged1, Rpa1, Cfap43, Mdp1, C5h1orf50, Prl7a3, Tbcd, Tmem109, C12h12orf43, Ccnl2, Ddt, Phtf1, Aprt, Haus5, Mrpl10, Slc18b1, Plekha5, Srgap2, Sh3bgrl2,
Uqcc1, Rala, Sync, Zc3h6, Uevld, Mospd3, Prkaca, Rexo5, Luc7l1, Kctd17, Mgll, Fancm, Stx1a, Pigy, Tube1, Tubgcp3, Cab39, Bfar, Grk6, Apex2, Cops6, Slc10a7, Uba6, Ttc39d, Ren,
Rngtt, Exosc5, Higd1c, Glipr1l1, Ppm1e, Yju2, Zbtb14, Ubfd1, Mlh3, Wars2, Polr1a, Rtn4, Ash1l, Ccne1, Ror2, Galm, P4htm, Kbtbd4, Mrm3, Timp4, Sox10, Ift56, Smim13, Mfsd4b2, Rfx1,
Imp3, Cnksr3, Nsd1, Slc35c2, Brinp1, Tmod2, Hdgfl3, Sltm, Sfrp4, Zswim3, Sort1, Tmem106b, Ggnbp2, Dock9, Zfp637, Gpat4, Rfxank, Ascc3, Scrt2, Gon4l, Ghr, Fam217b, Pafah1b1, Clip1, Trappc6a,
Nacc1, Cep162, Esr2, Chtf8, Atp23, Sart3, Yap1, Elavl2, Ric8b, Mocs2, Mafb, B3gat3, Apbb1, Kmt2b, Znf431l4, Ggct, Shcbp1, Pkp4, Tcf4, Sfr1, Pigk, Ncoa3, S100a13, Pdgfa, Sfi1,
Eif4g1, Nkapd1, Ints11, Tmem41b, Sik3, Siral1, Thnsl1, Camk2d, Bmp1, Id2, Cadm3, Ctsd, Id4, Cnga1, Cenpl, Aak1, Rbpj, Dnaaf19, Rnf166, Sec23a, Papola, Cbx2, Fxyd3, Dtwd2, Wdr43,
Stx11, Slc12a2, Sntg2, Igsf11, Ranbp2, Klhl11, Rpl15, Aldh5a1, Lgr4, Hspd1, Cyp2c23, Nphp4, Wdhd1, Hspa4, Dbp, Pcsk2, Tmcc2, Nfu1, Wdr44, Mrpl27, Ash2l, Scd2, Dnajc10, Fam219b, Csnk1g2,
Rmdn1, C13h2orf76, Ythdf2, Atp5f1a, Egr3, Faap100, Med13l, Actr1b, Safb, Hnrnpa0, Bod1l1, Glul, Pctp, Mkks, Atp6v1c1, Angptl1, Ears2, Nrap, Pcdh17, Mt3, Dnajc7, Anapc7, Emc7, Rpap1, Tfcp2,
Pstpip2, Clec16a, Plpp4, Hmgb2, Trmt6, Cept1, Bsn, Cgas, U2af2, Klhl29, Prr11, Fscn1, Trappc2l, Itpr1, Gemin5, Prss23, Nup54, Selenoo, Atad3a, Bod1, Ttc3, Gnas, Nfatc1, Hrh3, Cep95,
Atf5, Lrrc45, Smad2, Mrpl49, Ccdc138, Oxsr1, Slc17a7, E2f8, Cep41, Psapl1, Znhit1, Man1a1, Fam13c, Taf12, Lrrc28, Gdf1, Tmem214, Nob1, Nap1l1, Rad52, Ndufb3, Arid5a, Pkd2, Slc38a10, Rrp12,
Ndufb9, Rnf26, Midn, Mtch1, Supt5h, Alg14, Cdc37l1, Atxn7, Sdhc, Tbc1d9, Srsf5, Piezo1, Dipk2a, Cdc16, Kank2, Ndufb7, Ptbp2, Lrrc8a, Pyurf, Ilkap, Ggnbp1, Rheb, Vom1r77, Rac1, Alms1,
Gsdmc, Lamp1, Dnmt3b, Aar2, Abhd17b, Pak1ip1, Ptger2, C11h22orf39, Nfil3, Ebpl, Mfap3, Pex14, Epha5, Ate1, Ivd, Zbtb6, Yars1, Zwilch, Tnks, Rpia, Kat7, Kctd20, Pik3r2, Zfp472, Prpf40a,
Spdya, Ntsr2, Prxl2c, Mrps22, Asns, Ntrk3, Nrg2, Rbm45, Galns, Tp53bp1, Sbno1, Cimip3, Upf3a, Rab27b, Eif4a2, Lnx2, Plekhj1, Sharpin, Cnot4, Cacna1h, Cip2a, Cherp, Arl13b, Rbm7, Hist1h1d
